Relations of Homo sapiens CPT1B in MSigDB transcription factor motif sets, through Pathway Commons

CPT1B has its expression controlled by ATF4; MAZ; MEF2A; PAX4; SP1.